Organism: Homo sapiens
Source: Probes & Drugs

Targets (14):
- CHRM4 (cholinergic receptor muscarinic 4): antagonist; biochemical pActivity 7.3
- LMNA (lamin A/C): biochemical pActivity 4.7
- CHRM2 (cholinergic receptor muscarinic 2): antagonist; biochemical pActivity 6.35
- FTL (ferritin light chain): biochemical pActivity 4.65
- CHRM1 (cholinergic receptor muscarinic 1): antagonist; biochemical pActivity 7.45
- BLM (BLM RecQ like helicase): biochemical pActivity 7.15
- PMP22 (peripheral myelin protein 22): biochemical pActivity 4.42
- MTOR (mechanistic target of rapamycin kinase): cellular pActivity 4.63
- CHRM5 (cholinergic receptor muscarinic 5): antagonist; biochemical pActivity 6.3
- MEN1 (menin 1): biochemical pActivity 5.1
- NPSR1 (neuropeptide S receptor 1): biochemical pActivity 4.9
- NFO: biochemical pActivity 7.45
- CHRM3 (cholinergic receptor muscarinic 3): antagonist; biochemical pActivity 7.6
- KMT2A (lysine methyltransferase 2A): biochemical pActivity 5.1

Compound: p-F-HHSiD
